Organism: Homo sapiens
Source: Harmonizome dataset DGIdb Drug Targets 2026
Set type: drug
Association: protein-drug associations by data aggregation and curation
Measurement: association by data aggregation

Genes (11):
- LEP (leptin)
- PPARA (peroxisome proliferator activated receptor alpha)
- LDLR (low density lipoprotein receptor)
- JUN (Jun proto-oncogene, AP-1 transcription factor subunit)
- SLCO2B1 (solute carrier organic anion transporter family member 2B1)
- SLCO1B1 (solute carrier organic anion transporter family member 1B1)
- SLCO1B3 (solute carrier organic anion transporter family member 1B3)
- IL6 (interleukin 6)
- LPL (lipoprotein lipase)
- BDNF (brain derived neurotrophic factor)
- CYP2C9 (cytochrome P450 family 2 subfamily C member 9)

Gene list: GEMFIBROZIL
An aromatic ether that has formula C15H22O3. (Chemical Entities of Biological Interest Ontology, CHEBI_5296)
Link: https://dgidb.org/results?searchType=drug&searchTerms=GEMFIBROZIL
